Gene list: GOBP_LONG_CHAIN_FATTY_ACID_METABOLIC_PROCESS
Species: Mus musculus
Database: MSigDB 2026.2.Mm, GO biological process
Description: long-chain fatty acid metabolic process
Exact source: GO:0001676

Members (141):
- Abcd1 (ATP-binding cassette, sub-family D member 1)
- Abcd3 (ATP-binding cassette, sub-family D member 3)
- Acad9 (acyl-Coenzyme A dehydrogenase family, member 9)
- Acadl (acyl-Coenzyme A dehydrogenase, long-chain)
- Acot1 (acyl-CoA thioesterase 1)
- Acot2 (acyl-CoA thioesterase 2)
- Acot3 (acyl-CoA thioesterase 3)
- Acot4 (acyl-CoA thioesterase 4)
- Acot5 (acyl-CoA thioesterase 5)
- Acot6 (acyl-CoA thioesterase 6)
- Acot7 (acyl-CoA thioesterase 7)
- Acot9 (acyl-CoA thioesterase 9)
- Acsbg1 (acyl-CoA synthetase bubblegum family member 1)
- Acsbg2 (acyl-CoA synthetase bubblegum family member 2)
- Acsbg3 (acyl-CoA synthetase bubblegum family member 3)
- Acsl1 (acyl-CoA synthetase long-chain family member 1)
- Acsl3 (acyl-CoA synthetase long-chain family member 3)
- Acsl4 (acyl-CoA synthetase long-chain family member 4)
- Acsl5 (acyl-CoA synthetase long-chain family member 5)
- Acsl6 (acyl-CoA synthetase long-chain family member 6)
- Acsm1 (acyl-CoA synthetase medium-chain family member 1)
- Adtrp (androgen dependent TFPI regulating protein)
- Ahr (aryl-hydrocarbon receptor)
- Aig1 (androgen-induced 1)
- Alox12 (arachidonate 12-lipoxygenase)
- Alox12b (arachidonate 12-lipoxygenase, 12R type)
- Alox12e (arachidonate lipoxygenase, epidermal)
- Alox15 (arachidonate 15-lipoxygenase)
- Alox5 (arachidonate 5-lipoxygenase)
- Alox8 (arachidonate 8-lipoxygenase)
- Aloxe3 (arachidonate lipoxygenase 3)
- Asah2 (N-acylsphingosine amidohydrolase 2)
- Cd36 (CD36 molecule)
- Cpt1a (carnitine palmitoyltransferase 1a, liver)
- Cpt2 (carnitine palmitoyltransferase 2)
- Cthrc1 (collagen triple helix repeat containing 1)
- Cyp1a1 (cytochrome P450, family 1, subfamily a, polypeptide 1)
- Cyp1a2 (cytochrome P450, family 1, subfamily a, polypeptide 2)
- Cyp1b1 (cytochrome P450, family 1, subfamily b, polypeptide 1)
- Cyp2a12 (cytochrome P450, family 2, subfamily a, polypeptide 12)
- Cyp2a4 (cytochrome P450, family 2, subfamily a, polypeptide 4)
- Cyp2a5 (cytochrome P450, family 2, subfamily a, polypeptide 5)
- Cyp2b10 (cytochrome P450, family 2, subfamily b, polypeptide 10)
- Cyp2b19 (cytochrome P450, family 2, subfamily b, polypeptide 19)
- Cyp2b23 (cytochrome P450, family 2, subfamily b, polypeptide 23)
- Cyp2b9 (cytochrome P450, family 2, subfamily b, polypeptide 9)
- Cyp2c23 (cytochrome P450, family 2, subfamily c, polypeptide 23)
- Cyp2c29 (cytochrome P450, family 2, subfamily c, polypeptide 29)
- Cyp2c37 (cytochrome P450, family 2. subfamily c, polypeptide 37)
- Cyp2c38 (cytochrome P450, family 2, subfamily c, polypeptide 38)
- Cyp2c39 (cytochrome P450, family 2, subfamily c, polypeptide 39)
- Cyp2c40 (cytochrome P450, family 2, subfamily c, polypeptide 40)
- Cyp2c50 (cytochrome P450, family 2, subfamily c, polypeptide 50)
- Cyp2c54 (cytochrome P450, family 2, subfamily c, polypeptide 54)
- Cyp2c55 (cytochrome P450, family 2, subfamily c, polypeptide 55)
- Cyp2c65 (cytochrome P450, family 2, subfamily c, polypeptide 65)
- Cyp2c66 (cytochrome P450, family 2, subfamily c, polypeptide 66)
- Cyp2c67 (cytochrome P450, family 2, subfamily c, polypeptide 67)
- Cyp2c68 (cytochrome P450, family 2, subfamily c, polypeptide 68)
- Cyp2c69 (cytochrome P450, family 2, subfamily c, polypeptide 69)
- Cyp2c70 (cytochrome P450, family 2, subfamily c, polypeptide 70)
- Cyp2d10 (cytochrome P450, family 2, subfamily d, polypeptide 10)
- Cyp2d11 (cytochrome P450, family 2, subfamily d, polypeptide 11)
- Cyp2d22 (cytochrome P450, family 2, subfamily d, polypeptide 22)
- Cyp2d26 (cytochrome P450, family 2, subfamily d, polypeptide 26)
- Cyp2d34 (cytochrome P450, family 2, subfamily d, polypeptide 34)
- Cyp2d9 (cytochrome P450, family 2, subfamily d, polypeptide 9)
- Cyp2e1 (cytochrome P450, family 2, subfamily e, polypeptide 1)
- Cyp2f2 (cytochrome P450, family 2, subfamily f, polypeptide 2)
- Cyp2j11 (cytochrome P450, family 2, subfamily j, polypeptide 11)
- Cyp2j12 (cytochrome P450, family 2, subfamily j, polypeptide 12)
- Cyp2j13 (cytochrome P450, family 2, subfamily j, polypeptide 13)
- Cyp2j5 (cytochrome P450, family 2, subfamily j, polypeptide 5)
- Cyp2j6 (cytochrome P450, family 2, subfamily j, polypeptide 6)
- Cyp2j7 (cytochrome P450, family 2, subfamily j, polypeptide 7)
- Cyp2j8 (cytochrome P450, family 2, subfamily j, polypeptide 8)
- Cyp2j9 (cytochrome P450, family 2, subfamily j, polypeptide 9)
- Cyp2s1 (cytochrome P450, family 2, subfamily s, polypeptide 1)
- Cyp2t4 (cytochrome P450, family 2, subfamily t, polypeptide 4)
- Cyp2u1 (cytochrome P450, family 2, subfamily u, polypeptide 1)
- Cyp4a10 (cytochrome P450, family 4, subfamily a, polypeptide 10)
- Cyp4a12a (cytochrome P450, family 4, subfamily a, polypeptide 12a)
- Cyp4a12b (cytochrome P450, family 4, subfamily a, polypeptide 12B)
- Cyp4a14 (cytochrome P450, family 4, subfamily a, polypeptide 14)
- Cyp4a29 (cytochrome P450, family 4, subfamily a, polypeptide 29)
- Cyp4a30b (cytochrome P450, family 4, subfamily a, polypeptide 30b)
- Cyp4a31 (cytochrome P450, family 4, subfamily a, polypeptide 31)
- Cyp4a32 (cytochrome P450, family 4, subfamily a, polypeptide 32)
- Cyp4f14 (cytochrome P450, family 4, subfamily f, polypeptide 14)
- Cyp4f15 (cytochrome P450, family 4, subfamily f, polypeptide 15)
- Cyp4f18 (cytochrome P450, family 4, subfamily f, polypeptide 18)
- Cyp4f40 (cytochrome P450, family 4, subfamily f, polypeptide 40)
- Dagla (diacylglycerol lipase, alpha)
- Daglb (diacylglycerol lipase, beta)
- Elovl6 (ELOVL fatty acid elongase 6)
- Ephx1 (epoxide hydrolase 1, microsomal)
- Ephx2 (epoxide hydrolase 2, cytoplasmic)
- Fabp1 (fatty acid binding protein 1, liver)
- Fads1 (fatty acid desaturase 1)
- Gpx1 (glutathione peroxidase 1)
- Gpx4 (glutathione peroxidase 4)
- Gstm1 (glutathione S-transferase, mu 1)
- Gstm2 (glutathione S-transferase, mu 2)
- Gstm4 (glutathione S-transferase, mu 4)
- Gstm7 (glutathione S-transferase, mu 7)
- Gstp1 (glutathione S-transferase, pi 1)
- Gstp2 (glutathione S-transferase, pi 2)
- Gstp3 (glutathione S-transferase pi 3)
- Hacl1 (2-hydroxyacyl-CoA lyase 1)
- Hpgds (hematopoietic prostaglandin D synthase)
- Lipe (lipase E, hormone sensitive type)
- Ltc4s (leukotriene C4 synthase)
- Mgll (monoglyceride lipase)
- Mgst3 (microsomal glutathione S-transferase 3)
- Myo5a (myosin VA)
- Pam (peptidylglycine alpha-amidating monooxygenase)
- Pla2g2f (phospholipase A2, group IIF)
- Pla2g4a (phospholipase A2, group IVA (cytosolic, calcium-dependent))
- Plp1 (proteolipid protein (myelin) 1)
- Pnpla3 (patatin-like phospholipase domain containing 3)
- Pnpla8 (patatin-like phospholipase domain containing 8)
- Prxl2b (peroxiredoxin like 2B)
- Ptgds (prostaglandin D2 synthase (brain))
- Ptges (prostaglandin E synthase)
- Ptges2 (prostaglandin E synthase 2)
- Ptges3 (prostaglandin E synthase 3)
- Ptgis (prostaglandin I2 (prostacyclin) synthase)
- Ptgr1 (prostaglandin reductase 1)
- Ptgs1 (prostaglandin-endoperoxide synthase 1)
- Ptgs2 (prostaglandin-endoperoxide synthase 2)
- Qki (quaking, KH domain containing RNA binding)
- Sco1 (SCO1 cytochrome c oxidase assembly protein)
- Scp2 (sterol carrier protein 2, liver)
- Sigmar1 (sigma non-opioid intracellular receptor 1)
- Slc27a1 (solute carrier family 27 (fatty acid transporter), member 1)
- Slc27a2 (solute carrier family 27 (fatty acid transporter), member 2)
- Slc27a3 (solute carrier family 27 (fatty acid transporter), member 3)
- Slc27a4 (solute carrier family 27 (fatty acid transporter), member 4)
- Slc27a5 (solute carrier family 27 (fatty acid transporter), member 5)
- Slc27a6 (solute carrier family 27 (fatty acid transporter), member 6)
- Sphk1 (sphingosine kinase 1)
